Organism: Homo sapiens
Source: GTRD 20.06 (part 10 of 10)
Method: at least one ChIP-seq meta-cluster of the factor in the promoter, -1000 to +100 bp from the transcription start site

Bound genes, continued:
SPNS2 SPNS3 SPO11 SPOCD1 SPOCK1 SPOCK2 SPON2 SPOP SPOPL SPOUT1 SPP1 SPPL2A SPPL2B SPPL3 SPR SPRED1 SPRED2 SPRED3 SPRING1 SPRR1B SPRR2A SPRR2C SPRR2F SPRR3 SPRTN
SPRY1 SPRY2 SPRY3 SPRY4 SPRYD3 SPRYD4 SPRYD7 SPSB1 SPSB3 SPSB4 SPTAN1 SPTB SPTBN1 SPTBN2 SPTBN4 SPTBN5 SPTLC1 SPTLC1P1 SPTLC1P4 SPTLC2 SPTLC3 SPTSSA SPTSSB SPTY2D1 SPX
SQLE SQLE-DT SQOR SQSTM1 SRA1 SRARP SRBD1 SRC SRCAP SRCAP-AS1 SRCIN1 SRD5A1 SRD5A3 SRD5A3-AS1 SREBF1 SREBF2 SREK1 SREK1IP1 SRF SRFBP1 SRGAP1 SRGAP2 SRGAP2B SRGAP2C SRGAP3
SRGN SRI SRL SRM SRMS SRP14 SRP14-DT SRP14P4 SRP19 SRP54 SRP68 SRP72 SRP72P2 SRP9 SRPK1 SRPK2 SRPK3 SRPRA SRPRB SRPX SRPX2 SRR SRRD SRRM1 SRRM2
SRRM2-AS1 SRRM3 SRRM5 SRRT SRSF1 SRSF10 SRSF11 SRSF12 SRSF2 SRSF3 SRSF4 SRSF5 SRSF6 SRSF7 SRSF8 SRSF9 SRXN1 SS18 SS18L1 SS18L2 SSB SSBP1 SSBP2 SSBP3 SSBP3-AS1
SSBP4 SSC4D SSC5D SSH1 SSH2 SSH3 SSMEM1 SSNA1 SSPN SSPN-AS1 SSR1 SSR1P2 SSR2 SSR3 SSR4 SSR4P1 SSRP1 SSTR1 SSTR2 SSTR5 SSTR5-AS1 SSU72 SSU72-AS1 SSU72L6 SSX13P
SSX2IP SSX5 ST13 ST13P4 ST14 ST18 ST18-AS3 ST20 ST20-MTHFS ST3GAL1 ST3GAL2 ST3GAL3 ST3GAL3-AS1 ST3GAL4 ST3GAL5 ST3GAL6 ST6GAL1 ST6GAL2 ST6GALNAC1 ST6GALNAC2 ST6GALNAC3 ST6GALNAC4 ST6GALNAC5 ST6GALNAC6 ST7-AS1
ST7-AS2 ST7-OT4 ST7L ST8SIA1 ST8SIA3 ST8SIA4 ST8SIA5 ST8SIA5-DT ST8SIA6 ST8SIA6-AS1 STAB1 STAC STAC2 STAC3 STAG1 STAG1-DT STAG2 STAG3 STAG3L1 STAG3L3 STAG3L4 STAG3L5P STAM STAM-DT STAM2
STAMBP STAMBPL1 STAP1 STAP2 STAR STARD10 STARD13 STARD13-AS STARD3 STARD3NL STARD4 STARD4-AS1 STARD5 STARD6 STARD7 STARD8 STARD9 STAT1 STAT2 STAT3 STAT4 STAT4-AS1 STAT5A STAT5B STAT6
STAU1 STAU2 STAU2-AS1 STBD1P1 STC1 STC2 STEAP1 STEAP2 STEAP2-AS1 STEAP3 STEAP4 STEEP1 STIL STIM1 STIM1-AS1 STIM2 STIM2-AS1 STIMATE STIMATE-MUSTN1 STING1 STIP1 STK10 STK11 STK11IP STK16
STK17A STK17B STK24 STK25 STK26 STK3 STK31 STK32A STK32B STK32C STK33 STK35 STK36 STK38 STK38L STK39 STK4 STK4-DT STK40 STKLD1 STMN1 STMN3 STMND1 STMP1 STN1
STOM STOML1 STOML2 STON1 STON1-GTF2A1L STON2 STOX1 STOX2 STPG1 STPG2 STPG3 STPG4 STRA6 STRADA STRADB STRAP STRBP STRC STRIP1 STRIP2 STRN STRN3 STRN4 STS STT3A
STT3A-AS1 STT3B STUB1 STUB1-DT STUM STX10 STX11 STX12 STX16 STX16-NPEPL1 STX17 STX18 STX18-AS1 STX18P1 STX19 STX1A STX1B STX2 STX3 STX4 STX5 STX5-DT STX6 STX7 STX8
STXBP1 STXBP2 STXBP3 STXBP4 STXBP5 STXBP5-AS1 STXBP5L STXBP6 STYK1 STYX STYXL1 STYXL2 SUB1 SUCLA2 SUCLA2-AS1 SUCLG1 SUCLG2 SUCLG2-DT SUCO SUDS3 SUFU SUGCT SUGCT-AS1 SUGP1 SUGP2
SUGT1 SUGT1-DT SUGT1P1 SUGT1P3 SUGT1P4-STRA6LP SUGT1P4-STRA6LP-CCDC180 SULF1 SULF2 SULT1A1 SULT1A2 SULT1B1 SULT1C2 SULT1C4 SULT1E1 SULT2A1 SULT2B1 SULT6B1 SUMF2 SUMO1 SUMO2 SUMO2P12 SUMO2P19 SUMO3 SUMO4 SUN1
SUN2 SUN3 SUOX SUPT16H SUPT20H SUPT3H SUPT4H1 SUPT5H SUPT6H SUPT7L SUPV3L1 SURF1 SURF2 SURF4 SURF6 SUSD1 SUSD2 SUSD3 SUSD4 SUSD5 SUSD6 SUV39H1 SUV39H2 SUZ12 SV2A
SV2B SV2C SVBP SVEP1 SVIL SVIL-AS1 SVIP SVOP SVOPL SWAP70 SWI5 SWSAP1 SWT1 SYAP1 SYBU SYCE1L SYCE2 SYCE3 SYCN SYCP1 SYCP2 SYCP2L SYDE1 SYDE2 SYF2
SYK SYMPK SYN1 SYN2 SYN3 SYNC SYNCRIP SYNDIG1 SYNE1 SYNE1-AS1 SYNE2 SYNE3 SYNE3-AS1 SYNE4 SYNGAP1 SYNGR1 SYNGR2 SYNGR3 SYNGR4 SYNJ1 SYNJ2 SYNJ2BP SYNJ2BP-COX16 SYNM SYNPO
SYNPO2 SYNPO2L SYNRG SYP SYPL1 SYPL1P2 SYS1 SYS1-DBNDD2 SYT1 SYT10 SYT11 SYT12 SYT14 SYT15 SYT15B SYT16 SYT17 SYT2 SYT3 SYT4 SYT5 SYT7 SYT8 SYT9-AS1 SYTL1
SYTL2 SYTL3 SYTL5 SYVN1 SZRD1 SZT2 SZT2-AS1 TAAR3P TAAR5 TAB1 TAB2 TAB2-AS1 TAB3 TAC1 TACC1 TACC2 TACC3 TACO1 TACR1 TACR1-AS1 TACR2 TACR3 TACSTD2 TADA1 TADA2A
TADA2B TADA3 TAF1 TAF10 TAF11 TAF12 TAF13 TAF15 TAF1A TAF1A-AS1 TAF1B TAF1C TAF1D TAF2 TAF3 TAF4 TAF4B TAF5 TAF5L TAF6 TAF6L TAF7 TAF8 TAF9 TAF9B
TAF9BP2 TAFA2 TAFA4 TAFAZZIN TAGAP-AS1 TAGLN TAGLN2 TAGLN3 TAL1 TAL2 TALDO1 TAMALIN TAMM41 TANC1 TANC2 TANGO2 TANGO6 TANK TAOK1 TAOK2 TAOK3 TAP1 TAP2 TAPBP TAPBPL
TAPT1 TAPT1-AS1 TARBP1 TARBP2 TARDBP TARID TARS1 TARS2 TAS1R1 TAS1R3 TAS2R1 TAS2R15P TAS2R18P TAS2R19 TAS2R40 TAS2R6P TASL TASOR TASOR2 TASP1 TAT TAT-AS1 TATDN1 TATDN2 TATDN3
TAX1BP1 TAX1BP1-AS1 TAX1BP3 TBC1D1 TBC1D10A TBC1D10B TBC1D10C TBC1D12 TBC1D13 TBC1D14 TBC1D15 TBC1D16 TBC1D17 TBC1D19 TBC1D2 TBC1D20 TBC1D22A TBC1D22B TBC1D23 TBC1D24 TBC1D25 TBC1D2B TBC1D30 TBC1D31 TBC1D32
TBC1D3P1-DHX40P1 TBC1D3P6 TBC1D3P7 TBC1D4 TBC1D5 TBC1D8 TBC1D8-AS1 TBC1D8B TBC1D9 TBC1D9B TBCA TBCB TBCC TBCCD1 TBCD TBCEL TBCK TBILA TBK1 TBKBP1 TBL1X TBL1XR1 TBL1YP1 TBL2 TBL3
TBP TBPL1 TBPL2 TBR1 TBX1 TBX15 TBX18 TBX18-AS1 TBX19 TBX2 TBX20 TBX22 TBX3 TBX4 TBX5 TBX5-AS1 TBX6 TBXA2R TBXAS1 TC2N TCAF1 TCAIM TCAM1P TCAP TCEA1
TCEA2 TCEA3 TCEAL1 TCEAL3 TCEAL4 TCEAL7 TCEAL8 TCEANC TCEANC2 TCERG1 TCERG1L TCF12 TCF19 TCF20 TCF21 TCF24 TCF25 TCF3 TCF4 TCF4-AS1 TCF7 TCF7L1 TCF7L2 TCFL5 TCHHL1
TCHP TCIM TCIRG1 TCN1 TCN2 TCOF1 TCP1 TCP11 TCP11L1 TCP11L2 TCTA TCTN1 TCTN2 TCTN3 TDG TDH TDH-AS1 TDO2 TDP1 TDP2 TDRD1 TDRD10 TDRD3 TDRD5 TDRD7
TDRD9 TDRKH TDRKH-AS1 TDRP TEAD1 TEAD1-AS1 TEAD2 TEAD3 TEAD4 TEC TECPR1 TECPR2 TECR TECRL TEDC1 TEDC2 TEDC2-AS1 TEF TEFM TEK TEKT1 TEKT3 TEKT4 TEKT5 TEKTIP1
TELO2 Telomerase-vert TEN1 TEN1-CDK3 TENM2 TENM3 TENM4 TENM4-AS1 TENT2 TENT4A TENT4B TENT5A TENT5B TENT5C TENT5C-DT TEP1 TEPSIN TERC TERF1 TERF2 TERT TES TESC TESK1 TESK2
TESMIN TESPA1 TET1 TET2 TET3 TEX10 TEX12 TEX14 TEX14BP TEX15 TEX19 TEX2 TEX22 TEX26-AS2 TEX261 TEX264 TEX28 TEX30 TEX36 TEX38 TEX41 TEX52 TEX53 TEX54 TEX55
TEX9 TF TFAM TFAP2A TFAP2B TFAP2C TFAP2D TFAP2E TFAP2E-AS1 TFAP4 TFB1M TFB2M TFCP2 TFCP2L1 TFDP1 TFDP2 TFDP3 TFE3 TFEB TFEC TFF1 TFF2 TFF3 TFG TFIP11
TFIP11-DT TFPI TFPI2 TFPT TFR2 TFRC TG TGDS TGFA TGFB1 TGFB1I1 TGFB2 TGFB2-OT1 TGFB3 TGFBI TGFBR1 TGFBR2 TGFBR3 TGFBR3L TGFBRAP1 TGIF1 TGIF2 TGIF2-RAB5IF TGILR TGM1
TGM2 TGM4 TGM5 TGM6 TGM7 TGOLN2 TGS1 TH TH2LCRR THADA THAP1 THAP10 THAP11 THAP12 THAP12P3 THAP12P8 THAP2 THAP3 THAP4 THAP5 THAP6 THAP7 THAP7-AS1 THAP8 THAP9
THAP9-AS1 THBD THBS1 THBS2 THBS3 THBS3-AS1 THBS4 THBS4-AS1 THEM4 THEM5 THEM6 THEMIS THEMIS2 THG1L THNSL1 THNSL2 THOC1 THOC2 THOC3 THOC5 THOC6 THOC7 THOC7-AS1 THOP1 THPO
THRA THRAP3 THRB THRSP THSD1 THSD4 THSD7A THSD7B THTPA THUMPD1 THUMPD2 THUMPD3 THUMPD3-AS1 THY1 THYN1 TIA1 TIAF1 TIAL1 TIAM1 TIAM1-AS1 TIAM2 TICAM1 TICAM2 TICRR TIE1
TIFA TIFAB-AS1 TIGAR TIGD1 TIGD2 TIGD3 TIGD4 TIGD5 TIGD6 TIGD7 TIGIT TILRLS TIMCC TIMD4 TIMELESS TIMM10 TIMM10B TIMM13 TIMM17A TIMM17B TIMM21 TIMM22 TIMM23 TIMM23B TIMM29
TIMM44 TIMM50 TIMM8A TIMM8B TIMM9 TIMMDC1 TIMP1 TIMP2 TIMP3 TIMP4 TINAG TINAGL1 TINCR TINF2 TIPARP TIPE1 TIPE2 TIPE3 TIPIN TIPRL TIRAP TIRAP-AS1 TJAP1 TJP1 TJP2
TJP3 TK1 TK2 TKFC TKT TKTL1 TLCD1 TLCD2 TLCD3A TLCD3B TLCD4 TLCD4-RWDD3 TLCD5 TLDC2 TLE1 TLE1-DT TLE2 TLE3 TLE4 TLE5 TLE6 TLK1 TLK2 TLL2 TLN1
TLN2 TLNRD1 TLR1 TLR12P TLR3 TLR4 TLR5 TLR6 TLR9 TLX2 TLX3 TM2D1 TM2D2 TM2D3 TM4SF1 TM4SF1-AS1 TM4SF19 TM4SF19-AS1 TM4SF4 TM4SF5 TM6SF1 TM7SF2 TM7SF3 TM9SF1 TM9SF2
TM9SF3 TM9SF4 TMA16 TMA7 TMA7B TMBIM1 TMBIM4 TMBIM6 TMC1 TMC2 TMC3 TMC4 TMC5 TMC5-AS1 TMC6 TMC7 TMC8 TMCC1 TMCC1-DT TMCC2 TMCC3 TMCO1 TMCO2 TMCO4 TMCO5A
TMCO6 TMED1 TMED10 TMED2 TMED3 TMED4 TMED5 TMED7 TMED7-TICAM2 TMED8 TMED9 TMEFF1 TMEFF2 TMEM100 TMEM101 TMEM102 TMEM105 TMEM106A TMEM106B TMEM106C TMEM107 TMEM108 TMEM109 TMEM109-DT TMEM11
TMEM11-DT TMEM115 TMEM116 TMEM117 TMEM119 TMEM120A TMEM120B TMEM121 TMEM121B TMEM123 TMEM123-DT TMEM125 TMEM126A TMEM126B TMEM127 TMEM128 TMEM129 TMEM130 TMEM131 TMEM131L TMEM132A TMEM132B TMEM132D-AS1 TMEM132E TMEM132E-DT
TMEM134 TMEM135 TMEM138 TMEM139 TMEM140 TMEM141 TMEM143 TMEM144 TMEM145 TMEM147 TMEM147-AS1 TMEM14A TMEM14B TMEM14B-DT TMEM14C TMEM14EP TMEM150A TMEM150B TMEM150C TMEM154 TMEM156 TMEM158 TMEM160 TMEM161A TMEM161B
TMEM161B-DT TMEM164 TMEM165 TMEM167A TMEM167B TMEM167B-DT TMEM168 TMEM169 TMEM17 TMEM170A TMEM170B TMEM171 TMEM175 TMEM177 TMEM178A TMEM178B TMEM179 TMEM179B TMEM18 TMEM18-DT TMEM181 TMEM182 TMEM183A TMEM183AP2 TMEM183AP5
TMEM184A TMEM184B TMEM184C TMEM185A TMEM185B TMEM186 TMEM187 TMEM191A TMEM191B TMEM191C TMEM192 TMEM198 TMEM198B TMEM200A TMEM200B TMEM200C TMEM201 TMEM203 TMEM204 TMEM205 TMEM207 TMEM208 TMEM209 TMEM210 TMEM212
TMEM214 TMEM215 TMEM216 TMEM217 TMEM218 TMEM219 TMEM220 TMEM220-AS1 TMEM221 TMEM222 TMEM223 TMEM229A TMEM229B TMEM230 TMEM231 TMEM232 TMEM233 TMEM234 TMEM235 TMEM236 TMEM237 TMEM238 TMEM238L TMEM240 TMEM242
TMEM243 TMEM244 TMEM245 TMEM248 TMEM25 TMEM250 TMEM253 TMEM254 TMEM255B TMEM256 TMEM258 TMEM259 TMEM26 TMEM260 TMEM263 TMEM263-DT TMEM265 TMEM266 TMEM267 TMEM268 TMEM273 TMEM277P TMEM30A-DT TMEM33 TMEM35B
TMEM37 TMEM38A TMEM38B TMEM39A TMEM39B TMEM40 TMEM41A TMEM41B TMEM42 TMEM43 TMEM44 TMEM45A TMEM45B TMEM47 TMEM50A TMEM50B TMEM51 TMEM51-AS1 TMEM51-AS2 TMEM52 TMEM52B TMEM53 TMEM54 TMEM59 TMEM59L
TMEM60 TMEM61 TMEM62 TMEM63A TMEM63B TMEM63C TMEM64 TMEM65 TMEM67 TMEM68 TMEM69 TMEM70 TMEM71 TMEM72-AS1 TMEM74 TMEM74B TMEM78 TMEM79 TMEM80 TMEM86A TMEM86B TMEM87A TMEM87B TMEM8B TMEM9
TMEM91 TMEM92 TMEM94 TMEM95 TMEM97 TMEM97P1 TMEM9B TMF1 TMIE TMIGD3 TMLHE TMOD1 TMOD2 TMOD3 TMOD4 TMPO TMPO-AS1 TMPOP2 TMPPE TMPRSS11A TMPRSS11D TMPRSS11E TMPRSS11F TMPRSS13 TMPRSS15
TMPRSS3 TMPRSS4 TMPRSS6 TMPRSS7 TMSB10 TMSB15B TMSB4X TMSB4XP4 TMT1A TMT1B TMTC1 TMTC2 TMTC3 TMTC4 TMUB1 TMUB2 TMX1 TMX2 TMX2-CTNND1 TMX3 TMX4 TNC TNF TNFAIP1 TNFAIP2
TNFAIP3 TNFAIP6 TNFAIP8 TNFRSF10A TNFRSF10A-DT TNFRSF10B TNFRSF10B-AS1 TNFRSF10C TNFRSF10D TNFRSF11A TNFRSF11B TNFRSF12A TNFRSF13C TNFRSF14 TNFRSF17 TNFRSF18 TNFRSF19 TNFRSF1A TNFRSF1B TNFRSF21 TNFRSF4 TNFRSF6B TNFRSF8 TNFRSF9 TNFSF10
TNFSF11 TNFSF12 TNFSF12-TNFSF13 TNFSF13 TNFSF13B TNFSF14 TNFSF15 TNFSF18 TNFSF4 TNFSF9 TNIK TNIP1 TNIP2 TNIP3 TNK1 TNK2 TNKS TNKS2 TNKS2-DT TNNC1 TNNC2 TNNI1 TNNI2 TNNI3K TNNT1
TNNT2 TNNT3 TNPO1 TNPO2 TNPO3 TNR TNRC18 TNRC6A TNRC6B TNRC6C TNRC6C-AS1 TNS1 TNS1-AS1 TNS2 TNS2-AS1 TNS3 TNS4 TNXB TOB1 TOB1-AS1 TOB2 TOE1 TOGARAM1 TOGARAM2 TOLLIP
TOLLIP-DT TOM1 TOM1L1 TOM1L2 TOMM20 TOMM20L TOMM20P3 TOMM22 TOMM34 TOMM40 TOMM40L TOMM5 TOMM6 TOMM7 TOMM70 TONSL TOP1 TOP1MT TOP2A TOP2B TOP3A TOP3B TOP6BL TOPBP1 TOPORS
TOR1A TOR1AIP1 TOR1AIP2 TOR1B TOR2A TOR3A TOR4A TOX TOX-DT TOX2 TOX3 TOX4 TP53 TP53BP1 TP53BP2 TP53I11 TP53I13 TP53I3 TP53INP1 TP53INP2 TP53RK TP53TG1 TP53TG3GP TP53TG5 TP73
TPBG TPBGL TPCN1 TPCN2 TPD52 TPD52L1 TPD52L2 TPGS1 TPGS2 TPH2 TPI1 TPI1P2 TPK1 TPM1 TPM2 TPM3 TPM3P9 TPM4 TPMT TPO TPP1 TPP2 TPPP TPPP3 TPR
TPRA1 TPRG1 TPRG1L TPRG1LP1 TPRKB TPRKBP1 TPRN TPRXL TPSG1 TPST1 TPST2 TPT1 TPT1P3 TPTE TPTEP1 TPX2 TRA2A TRA2B TRABD TRABD-AS1 TRABD2B TRAC TRADD TRAF1 TRAF2
TRAF3 TRAF3IP2 TRAF3IP2-AS1 TRAF3IP3 TRAF4 TRAF5 TRAF6 TRAF7 TRAFD1 TRAIP TRAJ10 TRAJ16 TRAJ18 TRAJ19 TRAJ21 TRAJ23 TRAJ27 TRAJ28 TRAJ31 TRAJ41 TRAJ42 TRAJ43 TRAJ52 TRAJ59 TRAJ6
TRAJ60 TRAJ7 TRAK1 TRAK2 TRAM1 TRAM1L1 TRAM2 TRAM2-AS1 TRANK1 TRAP1 TRAPPC1 TRAPPC10 TRAPPC11 TRAPPC12 TRAPPC13 TRAPPC14 TRAPPC2 TRAPPC2B TRAPPC2L TRAPPC3 TRAPPC3L TRAPPC4 TRAPPC5 TRAPPC6A TRAPPC6B
TRAPPC8 TRAPPC9 TRAV10 TRAV12-2 TRAV13-1 TRAV13-2 TRAV14DV4 TRAV18 TRAV2 TRAV21 TRAV22 TRAV25 TRAV30 TRAV32 TRAV36DV7 TRAV38-2DV8 TRAV40 TRAV8-1 TRAV8-2 TRBJ1-3 TRBJ1-4 TRBJ1-5 TRBV11-1 TRBV11-2 TRBV11-3
TRBV12-2 TRBV12-3 TRBV12-4 TRBV13 TRBV27 TRBV30 TRBV6-6 TRBV7-2 TRBV7-3 TRBV8-1 TRCG1P TRCR1 TRD-AS1 TRDD2 TRDD3 TRDJ2 TRDJ3 TRDMT1 TRDN TRDV1 TREH TREM1 TREML1 TREML2 TRERF1
TREX1 TREX2 TRGC1 TRGJ1 TRGJP TRGJP2 TRGV11 TRGV4 TRGV7 TRGV9 TRHDE TRHR TRIAP1 TRIB1 TRIB2 TRIB3 TRIDDENT TRIL TRIM11 TRIM11-AS1 TRIM13 TRIM14 TRIM15 TRIM16 TRIM16L
TRIM17 TRIM2 TRIM21 TRIM22 TRIM23 TRIM24 TRIM25 TRIM26 TRIM27 TRIM28 TRIM29 TRIM3 TRIM31 TRIM32 TRIM33 TRIM34 TRIM35 TRIM36 TRIM37 TRIM38 TRIM39 TRIM4 TRIM41 TRIM44 TRIM45
TRIM46 TRIM47 TRIM5 TRIM52 TRIM54 TRIM55 TRIM56 TRIM59 TRIM59-IFT80 TRIM6 TRIM6-TRIM34 TRIM62 TRIM63 TRIM65 TRIM66 TRIM67 TRIM67-AS1 TRIM68 TRIM69 TRIM7 TRIM75 TRIM8 TRIM9 TRIML1 TRIML2
TRIO TRIOBP TRIP10 TRIP11 TRIP12 TRIP13 TRIP4 TRIP6 TRIQK TRIR TRIT1 TRMO TRMT1 TRMT10A TRMT10B TRMT10BP1 TRMT10C TRMT11 TRMT112 TRMT13 TRMT1L TRMT2A TRMT2B TRMT44 TRMT5
TRMT6 TRMT61A TRMT61B TRMT9B TRMU TRNAU1AP TRNP1 TRNT1 TROAP TRPA1 TRPC1 TRPC2 TRPC3 TRPC4 TRPC4AP TRPC5 TRPC5OS TRPC6 TRPC6P1 TRPC6P5 TRPC6P7 TRPC7-AS1 TRPM1 TRPM2 TRPM3
TRPM4 TRPM6 TRPM7 TRPM8 TRPS1 TRPS1-AS1 TRPT1 TRPV1 TRPV2 TRPV3 TRPV4 TRPV6 TRRAP TRUB1 TRUB2 TSACC TSC1 TSC2 TSC22D1 TSC22D1-AS1 TSC22D2 TSC22D3 TSC22D4 TSEN15 TSEN2
TSEN34 TSEN54 TSFM TSG101 TSGA10 TSHR TSHZ1 TSHZ2 TSHZ3 TSKS TSKU TSKU-AS1 TSLIG1 TSLIG2 TSLIG3B TSLIG3C TSLP TSN TSNARE1 TSNAX TSNAX-DISC1 TSNAX-DT TSNAXIP1 TSPAN1 TSPAN10
TSPAN11 TSPAN12 TSPAN13 TSPAN14 TSPAN15 TSPAN17 TSPAN18 TSPAN19 TSPAN2 TSPAN3 TSPAN31 TSPAN32 TSPAN33 TSPAN4 TSPAN5 TSPAN6 TSPAN7 TSPAN8 TSPAN9 TSPEAR TSPEAR-AS1 TSPO TSPOAP1 TSPOAP1-AS1 TSPY26P
TSPYL1 TSPYL2 TSPYL4 TSPYL5 TSR1 TSR2 TSR3 TSSC2 TSSC4 TSSK3 TSSK6 TST TSTD1 TSTD2 TSTD3 TTBK1 TTBK2 TTC1 TTC12 TTC12-DT TTC13 TTC14 TTC14-DT TTC16 TTC17
TTC19 TTC21A TTC21B TTC22 TTC23 TTC23L TTC23L-AS1 TTC24 TTC27 TTC28 TTC28-AS1 TTC3 TTC3-AS1 TTC31 TTC32 TTC33 TTC34 TTC36 TTC36-AS1 TTC38 TTC39A TTC39A-AS1 TTC39B TTC39C TTC39C-AS1
TTC4 TTC41P TTC5 TTC6 TTC7A TTC7B TTC7B-AS1 TTC7B-AS2 TTC8 TTC9 TTC9-DT TTC9C TTF1 TTF2 TTI1 TTI2 TTK TTL TTLL1 TTLL1-AS1 TTLL10 TTLL11 TTLL11-IT1 TTLL12 TTLL13
TTLL3 TTLL4 TTLL5 TTLL6 TTLL7 TTLL8 TTLL9 TTN TTPA TTPAL TTR TTTY14 TTYH1 TTYH2 TTYH3 TUB TUBA1A TUBA1B TUBA1C TUBA3D TUBA3FP TUBA4A TUBA4B TUBA8 TUBAL3
TUBAP10 TUBAP12 TUBAP4 TUBB TUBB2A TUBB2B TUBB3 TUBB4B TUBB6 TUBB8 TUBB8P1 TUBB8P3 TUBBP1 TUBD1 TUBE1 TUBG1 TUBG1P TUBG2 TUBGCP2 TUBGCP3 TUBGCP4 TUBGCP5 TUBGCP6 TUFM TUFT1
TUG1 TULP2 TULP3 TULP4 TUNAR TUSC1 TUSC2 TUSC3 TUT1 TUT4 TUT7 TVP23B TVP23C TVP23C-CDRT4 TVP23CP1 TWF1 TWF2 TWF2-DT TWIST1 TWIST2 TWNK TWSG1 TWSG1-DT TXK TXLNA
TXLNB TXLNG TXLNGY TXN TXN2 TXNDC11 TXNDC12 TXNDC12-AS1 TXNDC15 TXNDC16 TXNDC17 TXNDC5 TXNDC8 TXNDC9 TXNIP TXNL1 TXNL4A TXNL4B TXNRD1 TXNRD1-AS1 TXNRD2 TXNRD3 TYK2 TYMP TYMS
TYMSP2 TYR TYRO3 TYRP1 TYSND1 TYW1 TYW1B TYW2 TYW3 TYW5 TZMP1 U2AF1L4 U2AF2 U2SURP U2SURP-AS1 U47924.1 U47924.2 U62631.1 U7 U73169.1 U8 U91324.1 U91328.3 UACA UAP1
UAP1L1 UBA1 UBA2 UBA3 UBA5 UBA52 UBA6 UBA6-DT UBA7 UBAC1 UBAC2 UBAC2-AS1 UBALD1 UBALD2 UBAP1 UBAP1L UBAP2 UBAP2L UBASH3A UBASH3B UBB UBC UBE2A UBE2B UBE2C
UBE2D1 UBE2D2 UBE2D3 UBE2D3P3 UBE2D4 UBE2DNL UBE2E1 UBE2E2 UBE2E2-DT UBE2E3 UBE2F UBE2F-SCLY UBE2FP3 UBE2G1 UBE2G2 UBE2H UBE2I UBE2I-AS1 UBE2J1 UBE2J2 UBE2K UBE2L3 UBE2L5 UBE2L6 UBE2M
UBE2N UBE2O UBE2Q1 UBE2Q2 UBE2Q2P1 UBE2Q2P13 UBE2Q2P2 UBE2Q2P7 UBE2R2 UBE2R2-AS1 UBE2S UBE2T UBE2U UBE2V1 UBE2V1P10 UBE2V1P4 UBE2V2 UBE2W UBE2Z UBE3A UBE3B UBE3C UBE3D UBE4A UBE4B
UBFD1 UBIAD1 UBL3 UBL4A UBL5 UBL7 UBL7-DT UBLCP1 UBN1 UBN2 UBOX5 UBP1 UBQLN1 UBQLN1-AS1 UBQLN2 UBQLN3 UBQLN4 UBR1 UBR2 UBR3 UBR4 UBR5 UBR7 UBTD1 UBTD2
UBTF UBXN1 UBXN10 UBXN10-AS1 UBXN11 UBXN2A UBXN2B UBXN4 UBXN6 UBXN7 UBXN8 UCA1 UCHL1 UCHL1-DT UCHL3 UCHL5 UCK1 UCK2 UCKL1 UCN2 UCP2 UEVLD UFC1 UFD1 UFD1-AS1
UFL1 UFM1 UFSP1 UFSP2 UGCG UGDH UGDH-AS1 UGGT1 UGGT2 UGP2 UGT1A6 UGT1A7 UGT2A1 UGT2A3 UGT2A3P7 UGT2B10 UGT2B11 UGT2B11-AS1 UGT2B15 UGT2B26P UGT2B28 UGT2B4 UGT2B7 UGT3A2 UHMK1
UHRF1 UHRF2 UICLM UIMC1 ULBP1 ULBP2 ULBP3 ULK1 ULK2 ULK3 ULK4 UMAD1 UMLILO UMOD UMODL1 UMODL1-AS1 UMPS UNC119 UNC119B UNC13A UNC13B UNC13D UNC45A UNC50 UNC5A
UNC5B UNC5B-AS1 UNC5C UNC5CL UNC5D UNC79 UNC80 UNC93A UNC93B1 UNG UNK UNKL UNKL-AS1 UPB1 UPF1 UPF2 UPF3A UPF3B UPK2 UPK3B UPP1 UPP2 UPRT UQCC1 UQCC2
UQCC3 UQCC4 UQCC5 UQCC6 UQCR10 UQCR11 UQCRB UQCRB-AS1 UQCRBP2 UQCRC1 UQCRC2 UQCRFS1-DT UQCRH UQCRHL UQCRQ URAHP URB1 URB2 URGCP URGCP-MRPS24 URI1 URM1 UROD UROS USB1
USE1 USF1 USF2 USF3 USH1C USH1G USHBP1 USO1 USP1 USP10 USP11 USP12 USP13 USP14 USP15 USP16 USP17L18 USP17L24 USP19 USP2 USP2-AS1 USP20 USP21 USP21P2 USP22
USP24 USP25 USP27X USP27X-DT USP28 USP3 USP3-AS1 USP30 USP31 USP32 USP33 USP34 USP34-DT USP35 USP36 USP37 USP38 USP38-DT USP39 USP4 USP40 USP41P USP42 USP43 USP44
USP45 USP46 USP46-DT USP47 USP48 USP49 USP5 USP51 USP53 USP54 USP6NL USP6NL-AS1 USP7 USP7-AS1 USP8 USP9X USPL1 UST UTP11 UTP14A UTP15 UTP18 UTP20 UTP23 UTP25
UTP3 UTP4 UTP6 UTRN UTS2B UVRAG UVSSA UXS1 UXT UXT-AS1 VAC14 VAMP1 VAMP2 VAMP3 VAMP4 VAMP5 VAMP7 VAMP8 VANGL1 VANGL2 VAPA VAPB VARS1 VARS2 VASH1
VASH2 VASN VASP VAT1 VAT1L Vault-3 VAV2 VAV3 VAX2 VBP1 VCAM1 VCAN VCAN-AS1 VCF1 VCF2 VCL VCP VCPIP1 VCPKMT VDAC1 VDAC1P13 VDAC2 VDAC3 VDR VEGFA
VEGFB VEGFC VEGFD VENTX VENTXP2 VEPH1 VESTAR VEZF1 VEZT VGF VGLL1 VGLL2 VGLL3 VGLL4 VHL VILL VIM VIM-AS1 VINAC1P VIPAS39 VIPR1 VIPR2 VIRMA VIRMA-DT VIT
VKORC1 VKORC1L1 VLDLR VLDLR-AS1 VMA12 VMA21 VMA22 VMAC VMO1 VMP1 VN1R1 VN1R11P VN1R2 VN1R54P VN2R10P VNN1 VNN2 VNN3P VOPP1 VPREB1 VPREB3 VPS11 VPS13A VPS13A-AS1 VPS13B
VPS13B-DT VPS13C VPS13D VPS16 VPS18 VPS25 VPS26A VPS26B VPS26BP1 VPS26C VPS28 VPS29 VPS33A VPS33B VPS33B-DT VPS35 VPS35L VPS35P1 VPS36 VPS37A VPS37B VPS37C VPS37D VPS39 VPS41
VPS45 VPS4A VPS4B VPS50 VPS51 VPS51P4 VPS52 VPS53 VPS54 VPS72 VPS8 VPS9D1 VPS9D1-AS1 VRK1 VRK2 VRK3 VRTN VSIG10 VSIG10L VSIG8 VSIR VSNL1 VSTM2A-OT1 VSTM2L VTA1
VTCN1 VTI1A VTI1B VTN VTRNA1-1 VTRNA1-2 VTRNA1-3 VTRNA2-1 VWA1 VWA2 VWA3A VWA3B VWA5A VWA5B1 VWA5B2 VWA7 VWA8 VWA8-AS1 VWC2L VWCE VWDE VXN WAC WAPL WAPL-DT
WARS1 WARS2 WARS2-AS1 WAS WASF1 WASF2 WASF3 WASH3P WASH6P WASHC2A WASHC2C WASHC2FP WASHC3 WASHC4 WASHC5 WASL WASL-DT WBP1 WBP11 WBP2 WBP2NL WBP4 WDCP WDFY1 WDFY2
WDFY3 WDFY3-AS1 WDFY3-AS2 WDFY4 WDHD1 WDPCP WDR1 WDR11 WDR11-DT WDR12 WDR13 WDR17 WDR18 WDR19 WDR20 WDR24 WDR25 WDR26 WDR27 WDR3 WDR31 WDR33 WDR35 WDR35-DT WDR36
WDR37 WDR38 WDR4 WDR41 WDR43 WDR44 WDR45 WDR45B WDR46 WDR47 WDR48 WDR5 WDR53 WDR54 WDR55 WDR59 WDR5B WDR5B-DT WDR6 WDR62 WDR64 WDR7 WDR70 WDR73 WDR74
WDR75 WDR76 WDR77 WDR81 WDR82 WDR83 WDR83OS WDR86 WDR86-AS1 WDR87 WDR89 WDR90 WDR91 WDR93 WDR97 WDSUB1 WDTC1 WEE1 WEE2-AS1 WFDC1 WFDC10A WFDC11 WFDC13 WFDC2 WFDC21P
WFDC3 WFDC6 WFIKKN1 WFIKKN2 WFS1 WHAMM WHAMMP4 WHR1 WHRN WHSC1L2P WIF1 WIPF1 WIPF2 WIPI1 WIPI2 WIZ WLS WNK1 WNK2 WNK4 WNT1 WNT10A WNT10B WNT11 WNT16
WNT2 WNT2B WNT3 WNT4 WNT5A WNT5A-AS1 WNT5B WNT6 WNT7A WNT7B WNT9A WNT9B WRAP53 WRAP73 WRN WRNIP1 WSB1 WSB2 WSCD1 WSCD2 WT1 WT1-AS WTAP WTAPP1 WTIP
WWC1 WWC2 WWC2-AS1 WWC2-AS2 WWC3 WWOX WWP1 WWP1-AS1 WWP2 WWTR1 WWTR1-AS1 XAB2 XAF1 XBP1 XDH XIAP XIAPP1 XIRP1 XIRP2 XIST XK XKR3 XKR4 XKR4-AS1 XKR5
XKR6 XKR8 XKR9 XKRX XNDC1N XPA XPC XPNPEP1 XPNPEP2 XPNPEP3 XPO1 XPO4 XPO5 XPO6 XPO7 XPOT XPOTP1 XPR1 XRCC1 XRCC2 XRCC3 XRCC4 XRCC5 XRCC6 XRCC6P3
XRN1 XRN2 XRRA1 XTBD1 XTBD1P3 XXYLT1 XXYLT1-AS1 XXYLT1-AS2 XYLB XYLT1 XYLT2 YAE1 YAE1-DT YAF2 YAP1 YAP1-DT YARS1 YARS2 YBEY YBX1 YBX1P9 YBX2 YBX3 YDJC YEATS2
YEATS4 YES1 YIF1A YIF1B YIPF1 YIPF2 YIPF3 YIPF4 YIPF5 YIPF6 YIPF7 YJU2 YJU2B YKT6 YLPM1 YME1L1 YOD1 YPEL1 YPEL2 YPEL3 YPEL3-DT YPEL4 YPEL5 YRDC YTHDC1
YTHDC2 YTHDF1 YTHDF1P1 YTHDF2 YTHDF3 YWHAB YWHAE YWHAG YWHAH YWHAH-AS1 YWHAQ YWHAZ YY1 YY1AP1 YY2 Y_RNA Z82196.2 Z82214.1 Z82244.2 Z83818.2 Z85994.1 Z92544.2 Z93241.1 Z93403.1 Z93930.2
Z93930.3 Z94721.1 Z95114.4 Z97198.1 Z97200.1 Z97205.1 Z97205.2 Z97653.1 Z98752.4 Z98884.1 Z99289.2 Z99289.3 Z99572.1 Z99774.1 Z99943.1 ZACN ZAP70 ZAR1 ZAR1L ZBBX ZBED1 ZBED11 ZBED2 ZBED3 ZBED3-AS1
ZBED4 ZBED5 ZBED5-AS1 ZBED6 ZBED8 ZBED8L ZBP1 ZBTB1 ZBTB10 ZBTB11 ZBTB11-AS1 ZBTB12 ZBTB14 ZBTB16 ZBTB17 ZBTB18 ZBTB2 ZBTB20 ZBTB20-AS1 ZBTB20-AS3 ZBTB20-AS4 ZBTB20-AS5 ZBTB21 ZBTB22 ZBTB24
ZBTB25 ZBTB26 ZBTB3 ZBTB33 ZBTB34 ZBTB35 ZBTB37 ZBTB38 ZBTB39 ZBTB4 ZBTB40 ZBTB41 ZBTB42 ZBTB43 ZBTB44 ZBTB44-DT ZBTB45 ZBTB46 ZBTB47 ZBTB48 ZBTB49 ZBTB5 ZBTB6 ZBTB7A ZBTB7B
ZBTB7C ZBTB8A ZBTB8B ZBTB9 ZC2HC1A ZC2HC1C ZC3H10 ZC3H11A ZC3H11B ZC3H12A ZC3H12B ZC3H12C ZC3H12D ZC3H13 ZC3H14 ZC3H15 ZC3H18 ZC3H3 ZC3H4 ZC3H6 ZC3H7A ZC3H7B ZC3H8 ZC3HAV1 ZC3HAV1L
ZC3HC1 ZC4H2 ZCCHC10 ZCCHC12 ZCCHC14 ZCCHC17 ZCCHC18 ZCCHC2 ZCCHC24 ZCCHC3 ZCCHC4 ZCCHC7 ZCCHC8 ZCCHC9 ZCRB1 ZCWPW1 ZCWPW2 ZDBF2 ZDHHC1 ZDHHC11 ZDHHC11B ZDHHC12 ZDHHC13 ZDHHC14 ZDHHC16
ZDHHC17 ZDHHC18 ZDHHC19 ZDHHC1P1 ZDHHC2 ZDHHC20 ZDHHC20P1 ZDHHC20P2 ZDHHC21 ZDHHC23 ZDHHC24 ZDHHC3 ZDHHC4 ZDHHC5 ZDHHC6 ZDHHC7 ZDHHC8 ZDHHC8BP ZDHHC9 ZEB1 ZEB1-AS1 ZEB2 ZEB2-AS1 ZER1 ZFAND1
ZFAND2A ZFAND2A-DT ZFAND2AP2 ZFAND2B ZFAND3 ZFAND3-DT ZFAND4 ZFAND5 ZFAND6 ZFAS1 ZFAT ZFAT-AS1 ZFC3H1 ZFHX2 ZFHX3 ZFHX3-AS1 ZFHX4 ZFHX4-AS1 ZFP1 ZFP14 ZFP2 ZFP28 ZFP28-DT ZFP3 ZFP3-DT
ZFP30 ZFP36 ZFP36L1 ZFP36L2 ZFP37 ZFP41 ZFP57 ZFP62 ZFP64 ZFP69 ZFP69B ZFP82 ZFP90 ZFP91 ZFP91P1 ZFP92 ZFPL1 ZFPM1 ZFPM2 ZFR ZFTA ZFTRAF1 ZFX ZFX-AS1 ZFY
ZFYVE1 ZFYVE16 ZFYVE19 ZFYVE21 ZFYVE26 ZFYVE27 ZFYVE28 ZFYVE9 ZG16 ZG16B ZGLP1 ZGPAT ZGRF1 ZHX1 ZHX1-C8orf76 ZHX2 ZHX3 ZIC1 ZIC2 ZIC3 ZIC4 ZIK1 ZKSCAN1 ZKSCAN2 ZKSCAN2-DT
ZKSCAN3 ZKSCAN4 ZKSCAN5 ZKSCAN7 ZKSCAN7P1 ZKSCAN8 ZMAT1 ZMAT2 ZMAT3 ZMAT5 ZMIZ1 ZMIZ1-AS1 ZMIZ2 ZMPSTE24 ZMYM1 ZMYM2 ZMYM3 ZMYM4 ZMYM5 ZMYM6 ZMYND10 ZMYND11 ZMYND12 ZMYND15 ZMYND19
ZMYND8 ZNF10 ZNF100 ZNF101 ZNF106 ZNF107 ZNF112 ZNF114 ZNF12 ZNF121 ZNF123P ZNF124 ZNF132 ZNF133 ZNF134 ZNF135 ZNF136 ZNF138 ZNF14 ZNF140 ZNF141 ZNF142 ZNF143 ZNF143-AS1 ZNF146
ZNF148 ZNF154 ZNF155 ZNF16 ZNF160 ZNF165 ZNF169 ZNF17 ZNF174 ZNF175 ZNF177 ZNF18 ZNF180 ZNF181 ZNF182 ZNF184 ZNF185 ZNF189 ZNF19 ZNF195 ZNF2 ZNF20 ZNF200 ZNF202 ZNF204P
ZNF205 ZNF207 ZNF211 ZNF212 ZNF213 ZNF213-AS1 ZNF214 ZNF215 ZNF217 ZNF219 ZNF22 ZNF22-AS1 ZNF221 ZNF222 ZNF223 ZNF224 ZNF225 ZNF225-AS1 ZNF226 ZNF227 ZNF229 ZNF23 ZNF230 ZNF230-DT ZNF232
ZNF232-AS1 ZNF233 ZNF234 ZNF235 ZNF236 ZNF236-DT ZNF239 ZNF24 ZNF248 ZNF25 ZNF25-DT ZNF250 ZNF251 ZNF252P ZNF252P-AS1 ZNF253 ZNF254 ZNF256 ZNF26 ZNF260 ZNF263 ZNF264 ZNF266 ZNF267 ZNF268
ZNF271P ZNF273 ZNF274 ZNF276 ZNF276-AS1 ZNF277 ZNF277-AS1 ZNF28 ZNF280B ZNF280C ZNF280D ZNF281 ZNF282 ZNF283 ZNF284 ZNF285 ZNF286A ZNF286B ZNF287 ZNF292 ZNF295-AS1 ZNF296 ZNF3 ZNF30 ZNF300
ZNF300P1 ZNF302 ZNF304 ZNF311 ZNF316 ZNF317 ZNF317P1 ZNF318 ZNF319 ZNF32 ZNF32-AS1 ZNF320 ZNF321P ZNF322 ZNF324 ZNF324B ZNF326 ZNF329 ZNF331 ZNF333 ZNF334 ZNF335 ZNF337 ZNF337-AS1 ZNF33A
ZNF33B ZNF34 ZNF341 ZNF341-AS1 ZNF343 ZNF345 ZNF346 ZNF347 ZNF35 ZNF350 ZNF354A ZNF354B ZNF354C ZNF358 ZNF362 ZNF365 ZNF366 ZNF367 ZNF37A ZNF37BP ZNF382 ZNF383 ZNF384 ZNF385A ZNF385B
ZNF385D ZNF385D-AS2 ZNF391 ZNF394 ZNF395 ZNF396 ZNF397 ZNF398 ZNF407 ZNF407-AS1 ZNF408 ZNF41 ZNF410 ZNF414 ZNF415 ZNF416 ZNF417 ZNF418 ZNF419 ZNF420 ZNF423 ZNF425 ZNF426 ZNF426-DT ZNF428
ZNF429 ZNF43 ZNF430 ZNF431 ZNF432 ZNF433 ZNF433-AS1 ZNF436 ZNF436-AS1 ZNF438 ZNF439 ZNF44 ZNF440 ZNF441 ZNF442 ZNF443 ZNF444 ZNF445 ZNF446 ZNF449 ZNF45 ZNF451 ZNF454 ZNF460 ZNF460-AS1
ZNF461 ZNF462 ZNF467 ZNF468 ZNF470 ZNF470-DT ZNF471 ZNF473 ZNF473-AS1 ZNF474 ZNF474-AS1 ZNF475 ZNF48 ZNF480 ZNF484 ZNF485 ZNF486 ZNF487 ZNF488 ZNF490 ZNF491 ZNF492 ZNF493 ZNF496 ZNF497
ZNF500 ZNF501 ZNF502 ZNF503 ZNF503-AS1 ZNF503-AS2 ZNF506 ZNF507 ZNF510 ZNF511 ZNF511-PRAP1 ZNF512 ZNF512B ZNF513 ZNF514 ZNF516 ZNF516-AS1 ZNF516-DT ZNF517 ZNF518A ZNF518B ZNF519 ZNF521 ZNF524 ZNF525
ZNF526 ZNF527 ZNF528 ZNF528-AS1 ZNF529 ZNF529-AS1 ZNF530 ZNF532 ZNF536 ZNF540 ZNF542P ZNF543 ZNF544 ZNF546 ZNF547 ZNF548 ZNF549 ZNF550 ZNF551 ZNF552 ZNF554 ZNF555 ZNF556 ZNF557 ZNF558
ZNF559 ZNF559-ZNF177 ZNF561 ZNF561-AS1 ZNF562 ZNF563 ZNF564 ZNF565 ZNF566 ZNF566-AS1 ZNF567 ZNF568 ZNF569 ZNF56P ZNF57 ZNF570 ZNF571 ZNF571-AS1 ZNF572 ZNF573 ZNF574 ZNF575 ZNF576 ZNF577 ZNF578
ZNF579 ZNF580 ZNF581 ZNF582 ZNF582-DT ZNF583 ZNF584 ZNF585A ZNF585B ZNF586 ZNF587 ZNF587B ZNF589 ZNF592 ZNF593 ZNF594 ZNF594-DT ZNF596 ZNF597 ZNF598 ZNF599 ZNF600 ZNF605 ZNF606 ZNF606-AS1
ZNF607 ZNF608 ZNF609 ZNF610 ZNF611 ZNF613 ZNF614 ZNF615 ZNF616 ZNF618 ZNF619 ZNF620 ZNF621 ZNF622 ZNF623 ZNF624 ZNF625 ZNF626 ZNF627 ZNF628 ZNF629 ZNF630 ZNF638 ZNF639 ZNF641
ZNF644 ZNF646 ZNF649 ZNF649-AS1 ZNF652 ZNF652-AS1 ZNF653 ZNF654 ZNF655 ZNF658 ZNF66 ZNF660 ZNF662 ZNF664 ZNF665 ZNF667 ZNF667-AS1 ZNF668 ZNF669 ZNF670 ZNF670-ZNF695 ZNF671 ZNF672 ZNF674 ZNF674-AS1
ZNF675 ZNF677 ZNF678 ZNF680 ZNF681 ZNF682 ZNF684 ZNF687 ZNF687-AS1 ZNF688 ZNF689 ZNF69 ZNF691 ZNF691-DT ZNF692 ZNF692-DT ZNF695 ZNF696 ZNF697 ZNF699 ZNF7 ZNF70 ZNF700 ZNF701 ZNF702P
ZNF703 ZNF704 ZNF705A ZNF706 ZNF708 ZNF71 ZNF710 ZNF710-AS1 ZNF713 ZNF714 ZNF717 ZNF718 ZNF721 ZNF724 ZNF726 ZNF729 ZNF732 ZNF736 ZNF737 ZNF738 ZNF74 ZNF740 ZNF746 ZNF747 ZNF747-DT
ZNF749 ZNF750 ZNF75A ZNF75D ZNF76 ZNF761 ZNF763 ZNF764 ZNF765 ZNF766 ZNF767P ZNF768 ZNF77 ZNF770 ZNF771 ZNF772 ZNF773 ZNF774 ZNF775 ZNF776 ZNF778 ZNF778-DT ZNF780A ZNF780B ZNF781
ZNF782 ZNF783 ZNF784 ZNF785 ZNF786 ZNF787 ZNF789 ZNF79 ZNF790 ZNF790-AS1 ZNF791 ZNF792 ZNF793 ZNF793-AS1 ZNF799 ZNF8 ZNF8-DT ZNF8-ERVK3-1 ZNF800 ZNF804A ZNF805 ZNF808 ZNF81 ZNF813 ZNF814
ZNF816 ZNF816-ZNF321P ZNF818P ZNF821 ZNF823 ZNF827 ZNF829 ZNF83 ZNF830 ZNF831 ZNF833P ZNF835 ZNF836 ZNF837 ZNF839 ZNF84 ZNF84-DT ZNF841 ZNF843 ZNF844 ZNF845 ZNF85 ZNF850 ZNF850-DT ZNF852
ZNF853 ZNF860 ZNF862 ZNF865 ZNF875 ZNF876P ZNF878 ZNF879 ZNF880 ZNF888 ZNF891 ZNF892 ZNF90 ZNF91 ZNF92 ZNF93 ZNF99 ZNFX1 ZNG1A ZNG1B ZNG1E ZNHIT1 ZNHIT2 ZNHIT3 ZNHIT6
ZNNT1 ZNRD2 ZNRF1 ZNRF2 ZNRF3 ZNRF3-AS1 ZP1 ZP2 ZP3 ZP3RP ZPBP ZPBP2 ZPLD1 ZPLD2P ZPR1 ZRANB2 ZRANB2-DT ZRANB3 ZRSR2 ZSCAN10 ZSCAN12 ZSCAN16 ZSCAN16-AS1 ZSCAN18 ZSCAN2
ZSCAN20 ZSCAN21 ZSCAN22 ZSCAN23 ZSCAN25 ZSCAN26 ZSCAN29 ZSCAN30 ZSCAN31 ZSCAN32 ZSCAN5A ZSCAN5A-AS1 ZSCAN5B ZSCAN9 ZSWIM1 ZSWIM2 ZSWIM3 ZSWIM4 ZSWIM5 ZSWIM6 ZSWIM7 ZSWIM8 ZSWIM8-AS1 ZSWIM9 ZUP1
ZW10 ZWILCH ZWINT ZXDA ZXDB ZXDC ZYG11A ZYG11B ZYX ZZEF1 ZZZ3

Factor: NR3C1 (nuclear receptor subfamily 3 group C member 1)
